# negative regulation of T cell apoptotic process

Organism: Canis lupus familiaris
Source: Gene Ontology annotations
Aspect: biological process
Evidence codes: IEA electronic annotation

Any process that stops, prevents, or reduces the frequency, rate or extent of T cell death by apoptotic process.

Genes annotated directly (1):
- LOC119874625 (prolactin-inducible protein homolog): involved in, IEA

Further genes annotated to more specific terms (5):
A0A8I3MYY9, BMP4, FADD, ST3GAL1, TSC22D3

Identifier: GO:0070233
Synonyms: down regulation of T cell apoptosis; down-regulation of T cell apoptosis; downregulation of T cell apoptosis; negative regulation of programmed cell death of T cells by apoptosis; negative regulation of T lymphocyte apoptosis; negative regulation of T-cell apoptosis
Parent terms: is a negative regulation of lymphocyte apoptotic process; is a regulation of T cell apoptotic process
Regulates: negatively regulates T cell apoptotic process
Child terms with annotated genes: negative regulation of activation-induced cell death of T cells (2); negative regulation of thymocyte apoptotic process (2); negative regulation of activated CD8-positive, alpha-beta T cell apoptotic process (1)
